Organism: Homo sapiens
Source: miEAA, GO Annotations indirect mature

microRNAs (140):
hsa-miR-569, hsa-miR-3679-5p, hsa-miR-1200, hsa-miR-519d-3p, hsa-miR-196a-5p, hsa-miR-4300, hsa-miR-4473, hsa-miR-3663-5p, hsa-miR-6754-5p, hsa-miR-1245b-3p, hsa-miR-20a-5p, hsa-miR-4641, hsa-miR-6843-3p, hsa-miR-342-5p, hsa-miR-6726-5p, hsa-miR-4716-5p, hsa-miR-6812-5p, hsa-miR-6131, hsa-miR-1231, hsa-miR-4701-5p, hsa-miR-17-5p, hsa-miR-6848-3p, hsa-miR-449c-3p, hsa-miR-454-3p, hsa-miR-1296-5p,
hsa-miR-30c-5p, hsa-miR-378a-5p, hsa-miR-92a-3p, hsa-miR-608, hsa-miR-4762-3p, hsa-miR-627-3p, hsa-miR-4632-5p, hsa-miR-590-5p, hsa-miR-632, hsa-miR-4463, hsa-miR-25-3p, hsa-miR-6747-5p, hsa-miR-130a-5p, hsa-miR-8083, hsa-miR-10b-5p, hsa-miR-4436b-3p, hsa-miR-942-5p, hsa-miR-301b-3p, hsa-miR-3655, hsa-miR-106b-5p, hsa-miR-6879-5p, hsa-miR-7705, hsa-miR-6721-5p, hsa-miR-4664-5p, hsa-miR-130b-5p,
hsa-miR-4288, hsa-miR-324-5p, hsa-miR-1185-5p, hsa-miR-588, hsa-miR-4659a-3p, hsa-miR-3117-3p, hsa-miR-4441, hsa-miR-193b-3p, hsa-miR-3918, hsa-miR-2467-3p, hsa-miR-5579-3p, hsa-miR-7155-5p, hsa-miR-181a-5p, hsa-miR-373-5p, hsa-miR-4502, hsa-miR-26b-5p, hsa-miR-4781-3p, hsa-miR-23b-3p, hsa-miR-7843-5p, hsa-miR-373-3p, hsa-miR-6735-5p, hsa-miR-4295, hsa-miR-4778-5p, hsa-miR-21-5p, hsa-miR-192-5p,
hsa-miR-20b-5p, hsa-miR-3192-3p, hsa-miR-4435, hsa-miR-183-5p, hsa-miR-6819-5p, hsa-miR-3674, hsa-miR-499b-3p, hsa-miR-6809-3p, hsa-miR-4649-3p, hsa-miR-16-5p, hsa-miR-6821-3p, hsa-miR-1244, hsa-miR-135b-3p, hsa-miR-3666, hsa-miR-301a-3p, hsa-miR-181b-5p, hsa-miR-197-3p, hsa-miR-5591-5p, hsa-miR-23a-3p, hsa-miR-32-5p, hsa-miR-3127-5p, hsa-miR-877-3p, hsa-miR-92b-3p, hsa-miR-8065, hsa-miR-4270,
hsa-miR-4424, hsa-miR-4671-3p, hsa-miR-181c-5p, hsa-miR-616-5p, hsa-miR-3605-5p, hsa-miR-4659b-3p, hsa-miR-3169, hsa-miR-130b-3p, hsa-miR-4753-3p, hsa-miR-372-5p, hsa-miR-7162-3p, hsa-miR-4759, hsa-miR-371a-5p, hsa-miR-3124-3p, hsa-miR-132-3p, hsa-miR-181d-5p, hsa-miR-499a-3p, hsa-miR-6515-3p, hsa-miR-423-3p, hsa-miR-6737-5p, hsa-miR-130a-3p, hsa-miR-155-5p, hsa-miR-30b-5p, hsa-miR-16-1-3p, hsa-miR-24-3p,
hsa-miR-371b-5p, hsa-miR-1207-5p, hsa-miR-4755-3p, hsa-miR-3187-3p, hsa-miR-23c, hsa-miR-320b, hsa-miR-548s, hsa-miR-920, hsa-miR-93-5p, hsa-miR-10a-5p, hsa-miR-411-5p, hsa-miR-3678-3p, hsa-miR-4763-3p, hsa-miR-1272, hsa-miR-4651

microRNA set: oxidative phosphorylation (GO:0006119)
